# somite 12

Organism: Danio rerio
Source: ZFIN single-gene phenotypes, by affected structure or process
Aspect: zebrafish anatomy

Undifferentiated mesodermal component of early trunk segment 12 or metamere, derived from paraxial mesoderm; forms the myotome, sclerotome and perhaps dermatome.

Genes whose perturbation gives this phenotype (4):
- chrd (chordin): (dorso-medial margin fused with somite 12 dorso-medial margin) chrd<tt250/tt250> ZDB-PUB-970210-8; (increased size) chrd<tt250/tt250> ZDB-PUB-970210-8; (dorso-medial margin fused with somite 12 dorso-medial margin) chrd<tm84/tm84> ZDB-PUB-970210-8; 1 more
- her7 (hairy and enhancer of split related-7): (somite border amorphous) her7<hu2526/hu2526> ZDB-PUB-120702-50
- supt6h (SPT6 homolog, histone chaperone and transcription elongation factor): (aplastic) supt6h<sbu2/sbu2> ZDB-PUB-070629-6
- ttn.1 (titin, tandem duplicate 1): (myosin filament decreased length) ttn.1<xu071a/xu071a> ZDB-PUB-161113-4; (myosin filament disorganized) ttn.1<xu071a/xu071a> ZDB-PUB-161113-4; (sarcomere decreased length) ttn.1<xu071a/xu071a> ZDB-PUB-161113-4

Identifier: ZFA:0000851
Parent terms: is a somite
